Dipodomys deserti: curated Gene Ontology annotations
Source: UniProt-GOA
Evidence codes: ISS sequence or structural similarity

mitochondrial inner membrane (cellular component, GO:0005743)
- MT-CYB (Cytochrome b): located in, ISS
